Organism: Homo sapiens
Source: Gene Ontology annotations
Aspect: biological process
Evidence codes: IBA biological aspect of ancestor; IDA direct assay; IEA electronic annotation; IMP mutant phenotype; ISS sequence or structural similarity

Genes annotated directly (5):
- SPIRE1 (spire type actin nucleation factor 1): involved in, IMP PMID:26287480; ISS; IEA
- FMN2 (formin 2): involved in, IDA PMID:26287480; ISS; IBA; IEA
- FMN1 (formin 1): involved in, IBA
- SPIRE2 (spire type actin nucleation factor 2): involved in, IMP PMID:26287480; ISS; IEA
- WASL (WASP like actin nucleation promoting factor): involved in, IBA

GO term: formin-nucleated actin cable assembly
The aggregation, arrangement and bonding together of a set of components to form a formin-nucleated actin cable. A formin-nucleated actin cable is an actin filament bundle that consists of short filaments organized into bundles of uniform polarity, and is nucleated by formins.
Identifier: GO:0070649
Synonyms: formin-nucleated actin cable formation
Parent terms: is a parallel actin filament bundle assembly; is a formin-nucleated actin cable organization
